Organism: Danio rerio
Source: FishEnrichr library GO Biological Process GeneRIF
Set type: genes linked to the term through PubMed papers that mention both

Genes (10):
- amh (anti-Mullerian hormone)
- dmrt1 (doublesex and mab-3 related transcription factor 1)
- fgf24 (fibroblast growth factor 24)
- gsdf (gonadal somatic cell derived factor)
- ifitm1 (interferon induced transmembrane protein 1)
- ifitm5 (interferon induced transmembrane protein 5)
- igf3 (insulin-like growth factor 3)
- nanog (nanog homeobox)
- ptmaa (prothymosin alpha a)
- ptmab (prothymosin alpha b)

Gene list: male germ cell proliferation (GO:0002176)
